# Hematopoietic precursor cell, Fetal liver

Organism: Homo sapiens
Source: CellMarker 2.0
Tissue: Fetal liver
Condition: normal

Marker genes (7):
- CD14 (CD14 molecule): experiment (PMID 16026547)
- CD34 (CD34 molecule): experiment (PMID 16026547)
- GlycophorinA: experiment (PMID 16026547)
- IL3RA (interleukin 3 receptor subunit alpha): reported as CD123; experiment (PMID 16026547)
- KIT (KIT proto-oncogene, receptor tyrosine kinase): reported as CD117; experiment (PMID 16026547)
- PTPRC (protein tyrosine phosphatase receptor type C): reported as CD45; experiment (PMID 16026547)
- THY1 (Thy-1 cell surface antigen): reported as CD90; experiment (PMID 16026547)

Cell Ontology: CL:0008001
Papers: Characterization of cells in the developing human liver. Differentiation; research in biological diversity 2005 (PMID 16026547)
